Plasma membrane estrogen receptor signaling
Mus musculus, NCI-Nature Pathway Interaction Database, Enrichment Map gene sets

Note: members projected from human orthologs

Genes (40):
Hras Msn Grb2 Mapk11 Gnai1 Nos3 Gnb1 Gna14 Akt1 Plcb2 Igf1 Gng2 Plcb3 Kras Strn Gnao1 Pik3r1 Gnaq Bcar1 Shc1 Hbegf Src Gna11 Mmp2 Pelp1
Plcb1 Gnai2 Rhoa Rock2 Esr2 Gna13 Sos1 Gnaz Igf1r Gnai3 Pik3ca Nras Mmp9 Gna15 Esr1
